Gene list: FLUOXETINE HYDROCHLORIDE BOSS
Species: Homo sapiens
Database: Enrichr library DSigDB
Set type: genes related to a drug: targets, kinase assay hits, perturbation signatures and literature links
Resource: http://tanlab.ucdenver.edu/DSigDB/DSigDBv1.0/

Genes (126):
AATF, ABCA1, ABCB1, ACE, ACHE, ADCY8, ADRA1A, AGT, APP, AR, ARTN, ATP1B1, ATP8A2, ATXN2, AURKB, BBS9, BCL2, BCL2L1, BDNF-AS, CA3, CASP3, CD4, CD52, CDT1, CNR1,
CSH1, CYGB, CYP19A1, CYP2B6, CYP2C8, CYP3A4, CYREN, CYSLTR2, CYTL1, DDR2, DLX3, DRD1, EGF, EGFR, EPHB2, EREG, F9, FST, GCH1, GFAP, GPX1, GRIK5, GRIN2B, GRM2, H2AZ1,
HBB, HLP, HTR1B, HTR2A, HTR2B, HTR2C, HTR3A, HTR4, HTT, IDE, IGFBP1, IL10, IL1B, IL2, IL6, INS, IRF6, ISYNA1, KCNH2, KCNK2, KRIT1, LGALS13, MAOA, MAOB, MAP4K2,
MAPK3, MCPH1, MDM2, MDM4, MMP9, MPO, MRPL23, MTR, NGF, NONO, NPY, NR3C1, OPTN, P2RY2, PLAU, POLD4, POMC, PPARD, PPIG, PRDX2, PRG4, PRL, PTK2B, PYCARD, REXO1L1P,
RHO, RPL22, RPS19, S100A1, SCD, SLC17A7, SLC25A20, SLC52A2, SLC6A3, SLC7A1, SMPD1, SYP, TACR2, TAF8, TAS2R62P, TDP1, THOC1, TNF, TP53, TPH1, TPM3, TRAPPC9, TSPAN1, TST, UBE2N,
VEGFA
